# NONMMUG037046

Organism: Mus musculus
Source: miEAA, NPInter precursor

microRNAs (3):
- mmu-mir-223
- mmu-mir-224
- mmu-mir-302a
